# Abnormal Aerobic Respiration MP:0010957

Organism: Mus musculus
Source: Enrichr library MGI Mammalian Phenotype Level 4 2024
Set type: genes associated with a phenotype
Resource: http://www.informatics.jax.org/

Genes (18):
Acacb, Acss1, Alkbh7, Bco2, Bscl2, Cat, Cd163, Coq7, Ctf1, Hba-a1, Hbb, Lepr, Plec, Sat1, Slc25a12, Slc25a4, Sod2, Sqstm1
